Organism: Drosophila melanogaster
Source: Alliance of Genome Resources disease annotations
Evidence codes: IEA electronic annotation

Associated genes (1):
- CG5946 (uncharacterized protein): marker via orthology, IEA based on CYB5R3 (Hsa)

Disease: estrogen receptor-negative breast cancer
A hormone receptor-negative breast cancer that is characterized by the absence of estrogen receptors.
Identifier: DOID:0060076
Parent terms: is a hormone receptor-negative breast cancer
